ubiquitin-like protein reader activity
Sus scrofa, Gene Ontology annotations

A molecular adaptor that recognizes and binds a target protein containing a ubiquitin-like modification and that brings the target protein into contact with another protein to allow those proteins to function in a coordinated way.

Identifier: GO:0140035
Synonyms: ubiquitination-like modification-dependent protein binding; ubiquitination-like protein reader activity
Parent terms: is a protein-macromolecule adaptor activity
Child terms with annotated genes: ubiquitin-modified protein reader activity (16); UFM1-modified protein reader activity (3)
Aspect: molecular function
Evidence codes: IEA electronic annotation

Genes annotated directly (1):
- STK38 (serine/threonine kinase 38): enables, IEA

Further genes annotated to more specific terms (18):
FAAP20, ANKRD13B, RIOK3, DDRGK1, JARID2, TP53BP1, RNF169, ANKRD13D, ANKRD13A, SAYSD1, UIMC1, PEX6, USP15, DNAJC2, PEX1, PLAA, SQSTM1, VCP
